# CORL47_LUNG

Organism: Homo sapiens
Source: Harmonizome dataset CCLE Cell Line Proteomics
Set type: cell line
Association: gene-cell line associations by differential expression of genes across cell lines
Measurement: protein expression by mass spectrometry

Small Cell Lung Cancer cell line (Cancer Cell Line Encyclopedia)

Genes (321):
RBX1 PIKFYVE HLA-DRB1 SMUG1 TACO1 MTNAP1 IKZF1 DCT OTUD7A PLIN3 CSPP1 WDR35 WASHC4 DST TP53INP2 PON2 MAP2 EHF ZFYVE21 SUMF2 FAS PODXL PACS2 ARL8A LRP8
BCL2L13 PLEC RABL2B CAVIN1 ERP29 SLX9 ANKRD40 VRK2 MFSD1 HK2 CENATAC IL6ST JAG1 MAT2B RCHY1 MRPL43 MEF2D CLDN7 COL12A1 RNASEH2C UVSSA COMMD10 TYR STX16 PRPS2
KRT84 CNRIP1 PLBD2 SLC7A6 PNKD BCL2L15 DYNLRB1 NRG1 TRAPPC2L SF3B1 SCN11A INO80C PLEKHO2 MVP AKAP10 SLC16A3 DPEP1 MTRF1L PLXND1 TMEM147 ELMO3 GCSH RPL23A FGD6 U2AF2
RAD21 DDX3X FCHO1 HPCAL1 BCKDK CTPS1 GTF3C4 IQGAP1 ACAD9 DEPDC1B SHPRH IRF2BP2 VPS37B STX18 EIF4B ALG8 CLEC16A SH3KBP1 APOO TRRAP PSMD1 AP2S1 APOH SPATS2L RPL14
SUPV3L1 MET PSMB9 RAB33A LRRFIP1 C18orf32 SMC4 APOOL TMEM231 NSD3 SCRN3 PSMC4 EHMT2 HSD11B2 FYN TRMT61B EIF3E TBL1X KPTN MTFR2 USP25 MAP3K20 BZW1 EMC7 ACLY
EEFSEC FMNL2 CDC42EP2 CLUH ZFR ATF6B GSKIP DNAJB14 ARL2 TPM3 SLC4A2 EFR3A SLC12A5 ACAD8 ERAP1 NDUFS6 TUFM NEK1 SP140L EVI5L SEL1L3 NDUFS1 FILIP1L CPNE8 MDN1
B3GLCT CNPY3 SEC22B LYN MGST1 DERL1 RMDN1 TRIM11 TECR MORC3 IST1 BMS1 CCDC22 KIAA1217 CORO7 CLTB MAPK9 TMEM223 ADD3 SART1 PTDSS1 ATP6V0A2 SLC39A6 YIPF3 ERGIC3
TMEM186 PDCD11 DOCK5 TAX1BP3 ITFG2 UQCR10 SGTA CNOT12 SND1 MYH7B LARP7 TRAF4 TRIP10 JCAD TNFAIP3 RTN4 FASTKD3 SMG7 IFIT1 PITX3 PRSS23 C1orf50 OSGEPL1 LGALS9 LARP1
BEND3 PSMD4 MAOB CHKA PAFAH2 CCDC117 TMEM141 LYZ ZHX1 SHTN1 FASTKD5 ARHGDIB SDR16C5 EIF2S3 ARHGEF10L MRPL16 PIP4K2B SRSF4 CD58 ASNS SSB POLR1H FAF1 ARL6IP4 CNOT6L
LETM1 ZFYVE27 MANSC1 NUS1P3 SAR1A SGPP1 AGFG2 DDX21 WDR36 EMC1 PKN2 MLF2 LSM4 NDUFA3 CHTOP SRSF7 HM13 SLC25A26 RPP21 POLE4 DIP2B ACADS GET4 AKR1B10 CDK11A
IMPA2 NIBAN2 NFE2L2 PTPN3 CLN5 NAALADL2 NCBP1 CDCA3 FER SKA1 ACSF2 CHD1 TIGAR YEATS2 KPNA2 TMEM43 ATP5PD TBCB SUSD2 LAMA3 C1GALT1C1 YARS2 HAX1 PLXNB2 RAB11FIP5
GINM1 PMPCB SLC25A40 CD2BP2 TBX3 ASCC3 RAC2 OXLD1 IRF2 HAUS1 SLITRK6 SDSL RAB19 RAB31 C5orf22 USP42 RPS18 TJP2 ATG5 MPHOSPH6 COG6 PTPN14 INPP5D ATP6V0D1 RCL1
CD59 DCXR SINHCAF CHFR ABCB8 MOGS PTK2 NACC1 LRCH3 WAC TIMM21 GLB1 RPS15 NUDT12 WDR75 ATP5IF1 LUC7L3 SNX16 ZNF114 UBE2A AURKB

Link: https://depmap.org/portal/cell_line/CORL47_LUNG
